Organism: Homo sapiens
Source: DSigDB
Evidence: text mining of abstracts

Genes named with it (6):
- KRT6B (keratin 6B): PMID 24430167, 24119654, 23054273, 20131785, 20888641, 20185213
- PALLD (palladin, cytoskeletal associated protein): PMID 22221753, 20686697, 21771420, 24724288, 21192834, 23470655
- DDT (D-dopachrome tautomerase): PMID 21614715, 21927784, 22864634, 21497859, 23839153, 22030685
- SLC6A3 (solute carrier family 6 member 3): PMID 22677470, 19812363, 22940478, 23416568, 23380570, 22075040
- PAH (phenylalanine hydroxylase): PMID 23972908, 23063641, 20390412, 20096443, 21541848
- KRT5 (keratin 5): PMID 21497859, 22464189, 21336486, 20213056, 23636501, 21894567

Compound: Hexadrin
